Set: carboxy-lyase activity
Species: Homo sapiens
Database: Harmonizome dataset GO Molecular Function Annotations 2023
Description: Catalysis of the nonhydrolytic addition or removal of a carboxyl group to or from a compound. (Gene Ontology, GO_0016831)
Link: http://amigo.geneontology.org/amigo/term/GO:0016831
Set type: molecular function
Association: gene-molecular function associations from curated gene annotations
Measurement: association by literature curation

Genes (28):
ODC1, GAD2, GGCX, AMD1, AZIN1, PAICS, UXS1, AZIN2, ACOD1, DDC, MLYCD, GADL1, HDC, GAD1, MVD, DDT, ACMSD, PCK2, FAHD1, ME1, CSAD, URAD, UROD, ECHDC1, BCKDHA,
PPCDC, SFI1, UMPS
